plagiocephaly
Homo sapiens, Harmonizome dataset HPO Gene-Disease Associations

Asymmetric head shape, which is usually a combination of unilateral occipital flattening with ipsilateral frontal prominence, leading to rhomboid cranial shape. (Human Phenotype Ontology, HP_0001357)

Link: http://compbio.charite.de/hpoweb/showterm?id=HP:0001357
Set type: phenotype
Association: gene-phenotype associations by mapping disease genes to disease phenotypes
Measurement: association by data aggregation

Genes (30):
- ADAR (adenosine deaminase RNA specific)
- ARID1B (AT-rich interaction domain 1B)
- BMP4 (bone morphogenetic protein 4)
- COL11A1 (collagen type XI alpha 1 chain)
- COL11A2 (collagen type XI alpha 2 chain)
- DPYS (dihydropyrimidinase)
- DYNC1H1 (dynein cytoplasmic 1 heavy chain 1)
- EFNB1 (ephrin B1)
- ERF (ETS2 repressor factor)
- FAM20C (FAM20C golgi associated secretory pathway kinase)
- FBXL4 (F-box and leucine rich repeat protein 4)
- FGFR2 (fibroblast growth factor receptor 2)
- FGFR3 (fibroblast growth factor receptor 3)
- HERC2 (HECT and RLD domain containing E3 ubiquitin protein ligase 2)
- HRAS (HRas proto-oncogene, GTPase)
- IFIH1 (interferon induced with helicase C domain 1)
- KRAS (KRas proto-oncogene, GTPase)
- MBTPS2 (membrane bound transcription factor peptidase, site 2)
- MED12 (mediator complex subunit 12)
- NDE1 (nudE neurodevelopment protein 1)
- PIGO (phosphatidylinositol glycan anchor biosynthesis class O)
- PIGV (phosphatidylinositol glycan anchor biosynthesis class V)
- RNASEH2A (ribonuclease H2 subunit A)
- RNASEH2B (ribonuclease H2 subunit B)
- RNASEH2C (ribonuclease H2 subunit C)
- SAMHD1 (SAM and HD domain containing deoxynucleoside triphosphate triphosphohydrolase 1)
- TCF12 (transcription factor 12)
- TREX1 (three prime repair exonuclease 1)
- TWIST1 (twist family bHLH transcription factor 1)
- ZBTB20 (zinc finger and BTB domain containing 20)
